EEF1A2 (Homo sapiens): relations recorded in curated interaction databases

EEF1A2 interacts with ABTB1 (IntAct/BioGRID) [PMID 25416956, 28514442, 31515488, 32296183, 33961781]; ACE2 (BioGRID) [PMID 36584595]; ACTB (BioGRID) [PMID 26344197]; ACTG1 (BioGRID) [PMID 26344197]; ADAR (BioGRID) [PMID 32433965]; ADGRF3 (BioGRID) [PMID 33961781]; AGR2 (BioGRID) [PMID 30575818]; AGRN (BioGRID) [PMID 29872149]; AHCY (BioGRID) [PMID 22863883]; ARMC12 (BioGRID) [PMID 30026490]; ARMS2 (BioGRID) [PMID 33961781]; ARRB1 (IntAct/BioGRID) [PMID 17620599]; ARRB2 (IntAct/BioGRID) [PMID 17620599]; ASB10 (BioGRID) [PMID 33961781]; AURKA (BioGRID) [PMID 23443559]; BAP1 (BioGRID) [PMID 35446349]; BMI1 (IntAct) [PMID 34316702]; BRD7 (BioGRID) [PMID 30940648]; BTK (IntAct/BioGRID) [PMID 21080425]; BTNL3 (IntAct/BioGRID) [PMID 28514442]; C4orf19 (IntAct/BioGRID) [PMID 26186194, 28514442, 33961781]; CAB39 (BioGRID) [PMID 33961781]; CACYBP (BioGRID) [PMID 35831314]; CAND1 (IntAct/BioGRID) [PMID 21145461]; CARD9 (BioGRID) [PMID 33961781].
EEF1A2 interacts with CARS1 (IntAct/BioGRID) [PMID 28514442, 33961781]; CCNF (BioGRID) [PMID 36114006]; CD274 (BioGRID) [PMID 32941674]; CD81 (BioGRID) [PMID 23463506]; CDC37 (BioGRID) [PMID 24189400]; CDC73 (BioGRID) [PMID 27462432]; CDK3 (IntAct/BioGRID) [PMID 23602568]; CDK7 (BioGRID) [PMID 26186194, 33961781]; CDK9 (BioGRID) [PMID 26209609]; CEACAM8 (BioGRID) [PMID 33961781]; CEBPB (BioGRID) [PMID 33961781]; CEBPG (BioGRID) [PMID 33961781]; CEP57 (BioGRID) [PMID 23443559]; CEP76 (BioGRID) [PMID 23443559]; CFTR (IntAct) [PMID 29924966]; CHMP4C (BioGRID) [PMID 31586073]; CHRM4 (BIND/HPRD) [PMID 12048193]; CHUK (IntAct) [PMID 14743216]; CKS1B (IntAct/BioGRID) [PMID 28514442, 33961781]; COPS5 (IntAct/BioGRID) [PMID 21145461]; COPS6 (IntAct/BioGRID) [PMID 21145461]; CRY2 (BioGRID) [PMID 25756610]; CTCF (IntAct/BioGRID) [PMID 34591612]; CUL1 (IntAct/BioGRID) [PMID 21145461]; CUL2 (IntAct/BioGRID) [PMID 21145461].
EEF1A2 interacts with CUL3 (IntAct/BioGRID) [PMID 21145461, 26949739]; CUL4A (IntAct/BioGRID) [PMID 21145461]; CUL4B (IntAct/BioGRID) [PMID 21145461]; CUL5 (IntAct/BioGRID) [PMID 21145461]; CYLD (BioGRID) [PMID 27591049]; DAZL (BioGRID) [PMID 33961781]; DBF4 (IntAct/BioGRID) [PMID 28514442, 33961781]; DCP2 (IntAct/BioGRID) [PMID 26186194, 28514442, 33961781]; DCUN1D1 (IntAct/BioGRID) [PMID 21145461]; DDHD2 (BioGRID) [PMID 26186194, 33961781]; DGUOK (BioGRID) [PMID 26186194]; DHTKD1 (BioGRID) [PMID 35831314]; DHX57 (IntAct/BioGRID) [PMID 28514442, 33961781]; DLX6 (BioGRID) [PMID 33961781]; DNAJB1 (BioGRID) [PMID 33957083]; DNAJC12 (BioGRID) [PMID 33961781]; DNMT3B (BioGRID) [PMID 33961781]; DPF3 (BioGRID) [PMID 26582913]; DUSP23 (BioGRID) [PMID 33961781]; DYRK2 (IntAct) [PMID 32707033]; E2F4 (BioGRID) [PMID 35253629]; EEF1A1 (IntAct/BioGRID) [PMID 28514442, 33961781]; EEF1AKMT1 (IntAct/BioGRID) [PMID 28514442, 33961781]; EEF1B2 (IntAct/BioGRID) [PMID 17353931, 26344197, 28514442, 33961781]; EEF1D (IntAct/BioGRID) [PMID 17353931, 28514442, 33961781].
EEF1A2 interacts with EEF1G (IntAct/BioGRID) [PMID 26186194, 26344197, 28514442, 33961781, 35271311]; EEF2 (BioGRID) [PMID 26344197]; EFTUD2 (BioGRID) [PMID 26344197]; EIF1B (BioGRID) [PMID 33961781]; ERG (BioGRID) [PMID 24591637]; ERP27 (BioGRID) [PMID 33961781]; ESCO2 (BioGRID) [PMID 33961781]; ESR2 (IntAct) [PMID 21182203]; ESRRB (BioGRID) [PMID 24189400]; ETV3 (BioGRID) [PMID 33961781]; EZH2 (BioGRID) [PMID 33961781]; FAM177A1 (BioGRID) [PMID 26186194, 33961781]; FAM24B (BioGRID) [PMID 33961781]; FBXL22 (BioGRID) [PMID 33961781]; FBXO25 (BioGRID) [PMID 20473970]; FGB (IntAct/BioGRID) [PMID 28514442, 33961781]; FGD5 (BioGRID) [PMID 33762435]; FHL2 (BioGRID) [PMID 33961781]; FKBP4 (BioGRID) [PMID 35831314]; FLT4 (IntAct/BioGRID) [PMID 28514442]; FMR1 (IntAct/BioGRID) [PMID 26949739]; FUOM (IntAct/BioGRID) [PMID 28514442, 33961781]; GABARAP (IntAct) [PMID 20562859]; GABARAPL1 (IntAct) [PMID 20562859]; GABARAPL2 (IntAct) [PMID 20562859].
EEF1A2 interacts with GAS8-AS1 (BioGRID) [PMID 33961781]; GBA1 (BioGRID) [PMID 34644545]; GJA1 (BioGRID) [PMID 26186194, 33961781]; GJB7 (IntAct/BioGRID) [PMID 28514442, 33961781]; GMPPB (BioGRID) [PMID 26344197]; GORASP2 (BioGRID) [PMID 26344197]; GPM6A (BioGRID) [PMID 33961781]; GRWD1 (BioGRID) [PMID 29991511]; GSX1 (BioGRID) [PMID 33961781]; GTF2E2 (IntAct/BioGRID) [PMID 28514442, 33961781]; GYPA (IntAct/BioGRID) [PMID 28514442]; H3-3A (BioGRID) [PMID 33961781]; H3-3B (BioGRID) [PMID 33961781]; HARS1 (BioGRID) [PMID 35831314]; HAUS2 (BioGRID) [PMID 23443559]; HDAC1 (IntAct/BioGRID) [PMID 26949739]; HDAC6 (BioGRID) [PMID 35676659]; HEXIM1 (IntAct/BioGRID) [PMID 26186194, 28514442, 29845934]; HNRNPF (BioGRID) [PMID 35831314]; HNRNPL (BioGRID) [PMID 28611215, 35831314]; HOMER1 (IntAct/BioGRID) [PMID 26186194, 28514442, 33961781]; HOXC5 (BioGRID) [PMID 33961781]; HSPB8 (IntAct/BioGRID) [PMID 28514442, 33961781]; HTT (IntAct) [PMID 32814053]; HUNK (IntAct) [PMID 35914814].
EEF1A2 interacts with ID2 (BioGRID) [PMID 26735018]; IGLL5 (BioGRID) [PMID 33961781]; IGSF8 (BioGRID) [PMID 23463506]; IKBKG (IntAct) [PMID 14743216]; IL36A (IntAct/BioGRID) [PMID 28514442, 33961781]; ISG15 (BioGRID) [PMID 16009940]; IVL (BioGRID) [PMID 33961781]; JPH3 (BioGRID) [PMID 33961781]; KCTD9 (BioGRID) [PMID 36055981]; KDM4C (IntAct/BioGRID) [PMID 24981860]; KDM4D (IntAct/BioGRID) [PMID 24981860]; KPNA5 (IntAct) [PMID 22810585]; KTN1 (BioGRID) [PMID 33961781]; LARP7 (BioGRID) [PMID 29845934]; LGR4 (BioGRID) [PMID 24639526]; LINC00941 (BioGRID) [PMID 35977942]; LRRC56 (IntAct/BioGRID) [PMID 28514442, 33961781]; LRRK2 (IntAct) [PMID 19559761, 31046837]; MAGEA1 (BioGRID) [PMID 33961781]; MAGEA3 (BioGRID) [PMID 31267705]; MAP1B (BioGRID) [PMID 35777956]; MAP1LC3A (IntAct) [PMID 20562859]; MAP1LC3B (IntAct) [PMID 20562859]; MAP3K1 (IntAct) [PMID 14743216]; MAP3K3 (IntAct) [PMID 14743216].
EEF1A2 interacts with MAP3K8 (IntAct) [PMID 14743216]; MAPK6 (IntAct/BioGRID) [PMID 21900206]; MAPT (IntAct) [PMID 26269332, 26402096, 35063084]; MATCAP2 (BioGRID) [PMID 33961781]; MCM2 (BioGRID) [PMID 25963833]; MCM5 (BioGRID) [PMID 25963833]; MEPCE (BioGRID) [PMID 29845934]; METTL14 (IntAct/BioGRID) [PMID 29507755]; MGMT (BioGRID) [PMID 16226712]; MIA2 (IntAct/BioGRID) [PMID 28514442, 33961781]; MLLT6 (IntAct/BioGRID) [PMID 28514442, 33961781]; MTF1 (BioGRID) [PMID 28416769]; MYC (BioGRID) [PMID 36424410]; MYCN (BioGRID) [PMID 35013218]; NAA40 (BioGRID) [PMID 33916271]; NCSTN (IntAct/BioGRID) [PMID 28514442, 33961781]; NEDD8 (IntAct/BioGRID) [PMID 18274552, 21145461]; NFKB2 (IntAct) [PMID 14743216]; NFX1 (BioGRID) [PMID 17267499]; NMRAL1 (BioGRID) [PMID 31796584]; NR2C2 (BioGRID) [PMID 30463901]; NUDT21 (BioGRID) [PMID 24981860]; NUFIP1 (BioGRID) [PMID 26186194, 33961781]; NXPH2 (IntAct/BioGRID) [PMID 26186194, 28514442, 33961781]; OBSL1 (BioGRID) [PMID 31343991].
EEF1A2 interacts with OR13G1 (BioGRID) [PMID 33961781]; OR4D2 (BioGRID) [PMID 33961781]; PABPC1 (BioGRID) [PMID 26344197]; PABPC3 (BioGRID) [PMID 26344197]; PAG1 (BioGRID) [PMID 33961781]; PAK4 (IntAct) [PMID 29100370]; PATJ (IntAct) [PMID 28514442]; PBDC1 (IntAct/BioGRID) [PMID 26186194, 28514442, 33961781]; PIGR (BioGRID) [PMID 34638806]; PITHD1 (IntAct/BioGRID) [PMID 28514442, 33961781]; PKLR (BioGRID) [PMID 26344197]; PKM (BioGRID) [PMID 26344197]; PKNOX1 (IntAct) [PMID 35914814]; PLAGL2 (BioGRID) [PMID 33961781]; PLEKHA4 (BioGRID) [PMID 31091453]; PLK2 (BioGRID) [PMID 26186194, 33961781]; POLR1A (BioGRID) [PMID 26344197]; POLR2A (BioGRID) [PMID 26344197]; POU2F1 (BioGRID) [PMID 27465491]; PPIAL4G (IntAct/BioGRID) [PMID 28514442, 33961781]; PPP2R2B (IntAct) [PMID 19156129]; PPP2R5A (BioGRID) [PMID 33961781]; PPT1 (BioGRID) [PMID 26217791]; PRKD2 (BioGRID) [PMID 30652415]; PRKN (BioGRID) [PMID 24244333, 35256949].
EEF1A2 interacts with PSG1 (IntAct/BioGRID) [PMID 28514442, 33961781]; PSMA3 (BioGRID) [PMID 30009671]; PSMD1 (BioGRID) [PMID 26344197]; PSMD10 (BioGRID) [PMID 33961781]; PSMD14 (BioGRID) [PMID 30745168]; PTEN (BioGRID) [PMID 15717329]; RAB1A (IntAct/BioGRID) [PMID 28514442, 33961781]; RAF1 (BioGRID) [PMID 36244648]; RAN (BioGRID) [PMID 35831314]; RANBP17 (BioGRID) [PMID 33961781]; RELA (IntAct) [PMID 14743216]; RHOG (BioGRID) [PMID 31871319]; RIN3 (IntAct/BioGRID) [PMID 32552912]; RIPK3 (IntAct) [PMID 14743216]; RNF123 (BioGRID) [PMID 29676528]; RNF26 (BioGRID) [PMID 26186194]; RPA1 (BioGRID) [PMID 24332808]; RPA2 (BioGRID) [PMID 24332808]; RPA3 (BioGRID) [PMID 24332808]; RPL12 (BioGRID) [PMID 26344197]; RPL30 (BioGRID) [PMID 26344197]; RPL35A (BioGRID) [PMID 33961781]; RPL4 (BioGRID) [PMID 26344197]; RPS11 (IntAct/BioGRID) [PMID 28514442, 33961781]; RPSA (BioGRID) [PMID 26344197].
EEF1A2 interacts with RSPH6A (BioGRID) [PMID 33961781]; RUNX1 (BioGRID) [PMID 28533407]; S100A7A (BioGRID) [PMID 33961781]; S100P (BioGRID) [PMID 33961781]; SCRT2 (BioGRID) [PMID 33961781]; SEM1 (BioGRID) [PMID 24515614]; SERPINB3 (BioGRID) [PMID 33961781]; SERPINB4 (BioGRID) [PMID 33961781]; SLC13A5 (IntAct/BioGRID) [PMID 28514442, 33961781]; SLC25A3 (BioGRID) [PMID 33961781]; SLC38A7 (IntAct/BioGRID) [PMID 28514442, 33961781]; SMN1 (BioGRID) [PMID 30165668]; SMN2 (BioGRID) [PMID 30165668]; SNCA (BioGRID) [PMID 36634849]; SNRNP27 (IntAct/BioGRID) [PMID 28514442, 33961781]; SOCS2 (BioGRID) [PMID 28883622]; SPDL1 (BioGRID) [PMID 30258100]; SREK1IP1 (IntAct/BioGRID) [PMID 28514442, 33961781]; SRRM2 (BioGRID) [PMID 16159877]; ST6GALNAC1 (IntAct/BioGRID) [PMID 28514442, 33961781]; STC2 (BioGRID) [PMID 33961781]; STK11 (IntAct/BioGRID) [PMID 25640309]; STK4 (IntAct) [PMID 23386615]; SUMO2 (BioGRID) [PMID 32786267]; TAB2 (IntAct) [PMID 14743216].
EEF1A2 interacts with TAF6 (BioGRID) [PMID 35831314]; TBXAS1 (IntAct/BioGRID) [PMID 28514442, 33961781]; TCF3 (BioGRID) [PMID 22354994]; TF (BioGRID) [PMID 33961781]; TFCP2 (BioGRID) [PMID 31501420]; TIPARP (BioGRID) [PMID 35439318]; TLE3 (IntAct/BioGRID) [PMID 28514442, 33961781]; TMEM25 (IntAct/BioGRID) [PMID 26186194, 28514442, 33961781]; TNFRSF1B (IntAct) [PMID 14743216]; TPT1 (IntAct/BioGRID) [PMID 25635048, 28514442, 33961781]; TRADD (IntAct) [PMID 14743216]; TRAF2 (IntAct) [PMID 14743216]; TRAF6 (IntAct) [PMID 14743216]; TRERF1 (BioGRID) [PMID 33961781]; TRIM25 (IntAct/BioGRID) [PMID 22810585, 24399297, 29117863]; TRIM67 (BioGRID) [PMID 36215168]; TSPY1 (HPRD) [PMID 18649364]; TTLL12 (IntAct/BioGRID) [PMID 22939629, 28514442, 32296183, 33961781]; TUBG1 (BioGRID) [PMID 23443559]; UBC (BioGRID) [PMID 17550899]; UBE2M (BioGRID) [PMID 28581483]; UBE3A (BioGRID) [PMID 31329371]; UBR5 (BioGRID) [PMID 33777788]; UBXN6 (BioGRID) [PMID 22337587]; USP14 (BioGRID) [PMID 30425250].
EEF1A2 interacts with USP18 (BioGRID) [PMID 29285303]; USP47 (IntAct/BioGRID) [PMID 28514442, 33961781]; VARS1 (IntAct/BioGRID) [PMID 17353931, 28514442, 33961781]; VAT1 (BioGRID) [PMID 35831314]; VCP (BioGRID) [PMID 23443559]; VIRMA (BioGRID) [PMID 29507755]; WDR53 (IntAct/BioGRID) [PMID 26186194, 28514442, 33961781]; WWP1 (BioGRID) [PMID 35264565]; WWP2 (BioGRID) [PMID 25071155, 31048545]; YAP1 (BioGRID) [PMID 31501420]; YWHAE (BioGRID) [PMID 20462248]; YWHAH (IntAct/BioGRID) [PMID 36931259]; ZEB1 (BioGRID) [PMID 34462429]; ZFP42 (BioGRID) [PMID 33961781]; ZIC2 (BioGRID) [PMID 33961781]; ZMYM6 (BioGRID) [PMID 33961781]; ZNF490 (IntAct/BioGRID) [PMID 28514442, 33961781].